Organism: Homo sapiens
Source: Enrichr library DisGeNET
Set type: genes associated with a disease
Resource: https://www.disgenet.org

Genes (143):
- ABAT (4-aminobutyrate aminotransferase)
- ACD (ACD shelterin complex subunit and telomerase recruitment factor)
- ADGRG1 (adhesion G protein-coupled receptor G1)
- AMPD2 (adenosine monophosphate deaminase 2)
- ARID1A (AT-rich interaction domain 1A)
- ASNS (asparagine synthetase (glutamine-hydrolyzing))
- ATP5F1A (ATP synthase F1 subunit alpha)
- ATP6V0A2 (ATPase H+ transporting V0 subunit a2)
- ATP6V1A (ATPase H+ transporting V1 subunit A)
- ATP6V1E1 (ATPase H+ transporting V1 subunit E1)
- ATP8A2 (ATPase phospholipid transporting 8A2)
- B3GALNT2 (beta-1,3-N-acetylgalactosaminyltransferase 2)
- B4GAT1 (beta-1,4-glucuronyltransferase 1)
- BRF1 (BRF1 general transcription factor IIIB subunit)
- BUB1B (BUB1 mitotic checkpoint serine/threonine kinase B)
- CA8 (carbonic anhydrase 8 (inactive))
- CACNA1G (calcium voltage-gated channel subunit alpha1 G)
- CAMTA1 (calmodulin binding transcription activator 1)
- CASK (calcium/calmodulin dependent serine protein kinase)
- CCDC22 (CCC complex scaffolding subunit CCDC22)
- CDK5 (cyclin dependent kinase 5)
- CENPE (centromere protein E)
- CEP104 (centrosomal protein 104)
- CHMP1A (charged multivesicular body protein 1A)
- CIT (citron rho-interacting serine/threonine kinase)
- CLP1 (cleavage factor polyribonucleotide kinase subunit 1)
- COL4A1 (collagen type IV alpha 1 chain)
- CRPPA (CDP-L-ribitol pyrophosphorylase A)
- CWF19L1 (CWF19 like cell cycle control factor 1)
- DAG1 (dystroglycan 1)
- DCC (DCC netrin 1 receptor)
- DKC1 (dyskerin pseudouridine synthase 1)
- DOK7 (docking protein 7)
- DPM2 (dolichyl-phosphate mannosyltransferase subunit 2, regulatory)
- EPG5 (ectopic P-granules 5 autophagy tethering factor)
- ERCC1 (ERCC excision repair 1, endonuclease non-catalytic subunit)
- ERCC6 (ERCC excision repair 6, chromatin remodeling factor)
- ERF (ETS2 repressor factor)
- ERMARD (ER membrane associated RNA degradation)
- EXOSC3 (exosome component 3)
- EXOSC8 (exosome component 8)
- FGFR1 (fibroblast growth factor receptor 1)
- FGFR2 (fibroblast growth factor receptor 2)
- FKRP (fukutin related protein)
- FKTN (fukutin)
- FLNA (filamin A)
- FLVCR2 (FLVCR choline and putative heme transporter 2)
- FRMD4A (FERM domain containing 4A)
- GAP43 (growth associated protein 43)
- GMPPB (GDP-mannose pyrophosphorylase B)
- GPSM2 (G protein signaling modulator 2)
- GPX4 (glutathione peroxidase 4)
- INPP5K (inositol polyphosphate-5-phosphatase K)
- ITPR1 (inositol 1,4,5-trisphosphate receptor type 1)
- KATNIP (katanin interacting protein)
- KCNC3 (potassium voltage-gated channel subfamily C member 3)
- KCTD3 (potassium channel tetramerization domain containing 3)
- KIF14 (kinesin family member 14)
- L1CAM (L1 cell adhesion molecule)
- LAMB1 (laminin subunit beta 1)
- LARGE1 (LARGE xylosyl- and glucuronyltransferase 1)
- MAP2K2 (mitogen-activated protein kinase kinase 2)
- MFSD2A (MFSD2 lysolipid transporter A, lysophospholipid)
- MKS1 (MKS transition zone complex subunit 1)
- MUSK (muscle associated receptor tyrosine kinase)
- NDE1 (nudE neurodevelopment protein 1)
- OCLN (occludin)
- OPHN1 (oligophrenin 1)
- PAFAH1B1 (platelet activating factor acetylhydrolase 1b regulatory subunit 1)
- PARN (poly(A)-specific ribonuclease)
- PAX6 (paired box 6)
- PCLO (piccolo presynaptic cytomatrix protein)
- PHGDH (phosphoglycerate dehydrogenase)
- PI4KA (phosphatidylinositol 4-kinase alpha)
- PIEZO2 (piezo type mechanosensitive ion channel component 2)
- PIGA (phosphatidylinositol glycan anchor biosynthesis class A)
- PIGG (phosphatidylinositol glycan anchor biosynthesis class G (EMM blood group))
- PIGT (phosphatidylinositol glycan anchor biosynthesis class T)
- PLG (plasminogen)
- PMM2 (phosphomannomutase 2)
- PMPCA (peptidase, mitochondrial processing subunit alpha)
- POMGNT1 (protein O-linked mannose N-acetylglucosaminyltransferase 1 (beta 1,2-))
- POMGNT2 (protein O-linked mannose N-acetylglucosaminyltransferase 2 (beta 1,4-))
- POMK (protein O-mannose kinase)
- POMT1 (protein O-mannosyltransferase 1)
- POMT2 (protein O-mannosyltransferase 2)
- PSAT1 (phosphoserine aminotransferase 1)
- PTF1A (pancreas associated transcription factor 1a)
- PTK2 (protein tyrosine kinase 2)
- RAB3GAP1 (RAB3 GTPase activating protein catalytic subunit 1)
- RAPSN (receptor associated protein of the synapse)
- RARS2 (arginyl-tRNA synthetase 2, mitochondrial)
- RBBP8 (RB binding protein 8, endonuclease)
- RBM10 (RNA binding motif protein 10)
- RELN (reelin)
- RNF113A (ring finger protein 113A)
- ROBO3 (roundabout guidance receptor 3)
- ROGDI (rogdi atypical leucine zipper)
- RTEL1 (regulator of telomere elongation helicase 1)
- RXYLT1 (ribitol xylosyltransferase 1)
- SEPSECS (Sep (O-phosphoserine) tRNA:Sec (selenocysteine) tRNA synthase)
- SHH (sonic hedgehog signaling molecule)
- SIL1 (SIL1 nucleotide exchange factor)
- SIX3 (SIX homeobox 3)
- SLC1A3 (solute carrier family 1 member 3)
- SLC25A1 (solute carrier family 25 member 1)
- SLC25A19 (solute carrier family 25 member 19)
- SLC35A2 (solute carrier family 35 member A2)
- SMARCE1 (SWI/SNF related BAF chromatin remodeling complex subunit E1)
- SMPD4 (sphingomyelin phosphodiesterase 4)
- SNX14 (sorting nexin 14)
- SON (SON DNA and RNA binding protein)
- SPTBN2 (spectrin beta, non-erythrocytic 2)
- STUB1 (STIP1 homology and U-box containing protein 1)
- TAPT1 (transmembrane anterior posterior transformation 1)
- TBCK (TBC1 domain containing kinase)
- TCTN2 (tectonic family member 2)
- TERC (telomerase RNA component)
- TERT (telomerase reverse transcriptase)
- THOC2 (THO complex subunit 2)
- TINF2 (TERF1 interacting nuclear factor 2)
- TOE1 (target of EGR1, exonuclease)
- TRAPPC9 (trafficking protein particle complex subunit 9)
- TSEN15 (tRNA splicing endonuclease subunit 15)
- TSEN2 (tRNA splicing endonuclease subunit 2)
- TSEN34 (tRNA splicing endonuclease subunit 34)
- TSEN54 (tRNA splicing endonuclease subunit 54)
- TUBA1A (tubulin alpha 1a)
- TUBA8 (tubulin alpha 8)
- TUBB (tubulin beta class I)
- TUBB2B (tubulin beta 2B class IIb)
- TUBB3 (tubulin beta 3 class III)
- TUBGCP6 (tubulin gamma complex component 6)
- USP18 (ubiquitin specific peptidase 18)
- VLDLR (very low density lipoprotein receptor)
- VPS13B (vacuolar protein sorting 13 homolog B)
- VPS53 (VPS53 subunit of GARP complex)
- VRK1 (VRK serine/threonine kinase 1)
- WDR73 (WD repeat domain 73)
- WDR81 (WD repeat domain 81)
- YME1L1 (YME1 like 1 ATPase)
- ZIC1 (Zic family zinc finger 1)
- ZIC4 (Zic family zinc finger 4)

Gene list: Cerebellar Hypoplasia
